Organism: Homo sapiens
Source: ChEA3 tissue library, prostate
Content: genes co-expressed with the factor in samples of this tissue

Co-expressed genes (300):
CHST12, GTF2IRD2, RILPL1, STARD9, SCAND2P, METTL21A, NIBAN3, ACAP1, ACACB, IKZF3, CRYBB2P1, KIR3DX1, ZNF554, SLC35E3, CA5A, C15orf40, HINFP, MAGI2, CACNA1A, ITIH5, WTIP, C5AR2, ZNF333, RILPL2, LDB3,
AP4S1, LAIR1, TRIM72, TMEM106A, ZNF70, DRC8, TPCN2, ZNF793, GABPB2, KLHL6, HEMK1, SAG, TSLIG3C, TAF8, ZNF665, SLC27A1, TCF23, TRMT9B, MYO1F, ACOT11, ZNF785, ACSF3, ZNF506, ANKS4B, RPS6KA5,
ORAI2, C2orf81, PTGIS, PIGL, ZNF8, PLA2G4C, PEAK1, NTRK3, ZNF445, C3orf70, FAM227A, MTO1, C2CD3, SLC7A14, ARL10, TRIM56, PCSK7, BCAS4, C5AR1, TRIM73, CACNG8, CSPG4P12, PRKCB, GPR155, LRCH3,
KIF6, ZNF383, SLC27A5, FCAR, SZT2, ABCC9, MYO15A, NLRC3, RP11-307A17.2, RP11-10O17.1, LRMDA, TTLL3, ZNF660, LRRC57, ECHDC2, VSTM4, FAM221A, ZNF713, RAD51D, ZBTB8B, KCNMB1, SPN, UBAP1L, ADRA1A, SLC22A20P,
ZNF382, CYB5R5, BCAS3, AP1M1, EEF2K, ITK, TSPAN10, TCAF2, TTC7B, HERC2P8, SHROOM4, C4orf36, HERC2P5, TNS1, HCAR1, ATCAY, INMT, ICA1L, LARGE1, OPA3, ZNF611, WFDC1, KLRD1, ZNF347, ZFP14,
HYKK, PEX26, SSTR2, SYNE1, RP11-455G16.1, AC156455.2, BOC, GALNT16, RP5-1000K24.2, TSSC2, SLC60A2, L3MBTL1, SORBS1, RPL32P3, TLCD2, IL12RB1, CSF2RA, CCDC30, CGNL1, OLA1P3, ANKLE1, P2RX5-TAX1BP3, CTCFL, PLEKHM1P1, RBMS3,
ZBTB8A, OPHN1, WHAMMP3, NFASC, ZC3H12D, RGMA, PTGES3L, KCNJ5, MCF2L2, ZNF483, HELB, ZSCAN5A, NHSL2, ZNF556, PDE4C, COL28A1, ACKR2, GTF2IRD2B, CFLAR, CIITA, TRANK1, DACT3, NRDE2, PPP1R12B, RP11-308D16.2,
TMEM266, NFIA, ZNF500, PLEKHA5, SYNE3, FRRS1L, ABCA6, ZNF788P, RBFOX3, PCDHA4, SFI1, SSBP2, DPY19L2P2, GOLGA8R, ANKRD44, ELMO1, MACROD2, PIEZO2, ABCA9, RABGAP1L, AGO3, MRNIP, FOXL2NB, CCDC125, ADCY2,
ZNF26, KLF8, ZNF891, SLC14A2, ABRAXAS1, POLR2J3, VPS53, CATSPER2, GALR1, OR7D2, USHBP1, NPHP3, AL136097.1, KCNK6, STAG3L3, PHYKPL, PBX1, CLN3, SLFN12L, ST3GAL2, RP11-551L14.4, NANOG, TOGARAM2, ZNF774, SLC8A1,
IRAG1, PDZD7, CATSPERG, CORIN, ZNF101, ASPA, DAPK2, SLC24A4, ZKSCAN3, AOPEP, CHST6, GLB1L3, CDKL5, CACNA1C, SEPTIN7P2, MYH7B, ALG11, CLEC16A, MEIS1, ACBD7, GADL1, SCRG1, PCDHB1, CNKSR3, CARD8,
CERS5, ATXN3, ZBTB25, LTO1, PTCHD1, KIAA2012, AKNA, PABIR3, FRMD4A, CCDC122, IRGQ, PREX2, IQCN, COL4A4, AL023806.1, SETBP1, PDE6A, MBD5, CEP112, HUNK, IGSF6, REV3L, TMEM192, ODF2L, DMAC2L,
SLC25A45, C12orf76, CDH8, SNX29P2, KLHL33, COL4A3, RP11-286N22.8, AC073065.3, COL16A1, LA16C-431H6.6, HIC1, RYR3, CEP68, CCR4, WDR31, CD84, FGF13, CCL22, HYPK, COL14A1, MTRFR, ZNF850, TIPE1, BAZ2B, TEX9

Transcription factor: HIF3A (hypoxia inducible factor 3 subunit alpha)
